Organism: Mus musculus
Source: MSigDB 2026.2.Mm, Mammalian Phenotype Ontology

Members (13):
Adra1b, Bmi1, Csf1r, Fshr, Gal, Ghr, Gsx1, H3f4, Lhcgr, Nkx2-1, Sirt1, Tnf, Vip

Gene list: MP_ABNORMAL_TESTES_SECRETION
anomaly in the production and/or release of hormones from testicular tissue
Exact source: MP:0002782
